Organism: Homo sapiens
Source: Enrichr library Rummagene signatures
Set type: gene sets mined from supplementary tables of open-access papers
Resource: https://rummagene.com/

Labelled up (192):
ABCC1 ADAM23 ADAM28 ADAM9 ADCY1 ADSS2 AGA AGTRAP AKR1C1 AKR1C2 AKR1C3 AKR1C4 ALDH1L2 ALOX5 ANP32E ARFGEF2 ARHGEF10 ARV1 ASAH1 ASAP1 ASNS ATF7 ATP11B ATP5MC1 ATP8B2
B3GALNT2 BSPRY BTNL9 CALCA CCDC51 CCDC68 CD109 CDC73 CDKL1 CEP76 CHKB CHMP1B CHTF18 CLCC1 CLDN18 CLDN4 CLN8 CNOT7 CPLX2 CRTAP CSNK2A1 CSNK2A3 CUL4A DCTN6 DENND4A
DESI2 DIP2C DNAJC10 DPM1 EGF EIF1 EIF4EBP1 ERF ERICH1 EXOSC8 FAM114A2 FAM81A FBLIM1 FBXO25 FDFT1 FH FMN2 FUT1 GCLC GK5 GOSR2 GP6 GPHRA GPHRB GSR
HACD3 HAX1 HDAC10 HDDC2 HMBOX1 HMGCR HORMAD1 IARS1 ICE2 IDH3G IFI30 IL18R1 INTS10 IRF6 JADE1 KATNA1 KICS2 KRT19 LEPROTL1 LYRM2 MACC1 MAK16 MAL2 MAP7 MCM8
MDK MINDY4 MRPL24 MT1X MT2A MTBP MTX3 MUC15 NAA25 NABP1 NCAPH2 NEIL2 NEK7 NFE2L3 NFXL1 NHLRC3 NLRP2 NLRP7 NOP56 NPEPPS NSUN3 NXPE3 PDIA5 PHF20L1 PHTF2
PIF1 PIGK PIGM PIM3 PLGRKT PPARGC1B PPP2R2A PROCR PRRX1 PSAT1 PSMD1 PTPN13 RENBP RPP30 RPRD1A RS1 RTL6 SDHC SEL1L3 SIVA1 SLC22A3 SLC25A37 SLC30A5 SLC35B1 SLC3A2
SLC40A1 SLC7A11 SLC7A5 SLC9A8 SMARCC2 SMIM11 SNAPC3 SNAPC5 SPRTN SQLE SQSTM1 STC2 TBCE TIMM21 TIMM22 TIMP4 TIPRL TM2D2 TMCO1 TMEM267 TNFRSF10A TNFRSF10B TNFRSF10C TNFRSF10D TNFRSF19
TOMM22 TRMT6 TSEN15 TSR1 TTC17 TUBGCP3 TXN2 UBXN8 UCHL1 UCN2 UTP25 WASHC4 WDR36 XPO7 ZNF670 ZNF746 ZNF804A

Gene list: PMC4628260-12885 2015 1814 MOESM2 ESM.xls-Sub Up-Unnamed 1
Study: PMC4628260
